# PMC6411037-NIHMS981149-supplement-4.xlsx-Table S3D-Table S3D Result Of GSEA With Human ST-EPN Gene Set DEGs In PDGFA Tumors Relative To RELA Fusion Tumors Are Listed In The Table RELA

Organism: Homo sapiens
Source: Enrichr library Rummagene transcription factors
Set type: gene sets mined from supplementary tables of open-access papers
Resource: https://rummagene.com/

Genes (356):
PKD2, CHD5, GHR, CDKN1C, FASN, RBM4, ATP2A2, CBFB, GRB10, MAN2A2, CHEK1, HMGN3, RNPS1, CCNB2, EIF4G1, POLR2C, BIN1, CPNE1, CLDN5, COL18A1, PTPRC, FGFR1, INHBB, CS, PTTG3P,
CYBRD1, DVL1, FDFT1, JAG2, FZD10, RPL36AL, SEMA5A, ARAP3, FZD7, RXRA, OIP5, FXR2, CARHSP1, ACVR1, NPTXR, CEBPG, SNX15, PTTG2, DACT1, CBFA2T3, NRCAM, LRP8, AMPH, SIRT7, LPL,
PSMA3, HDAC4, TM7SF2, IPO7, NONO, RACGAP1, SMARCB1, CACNA1G, CTDSP2, BZW2, ENPP1, MAPK14, STK25, PTTG1, GAS6, IGF2R, EEF1A2, RNF103, TMPO, ARHGAP8, CPT1A, NPTX1, AK3, RAF1, CTBP2,
KCNK3, SAP30, RAB1C, CITED1, DGUOK, ALAS1, RAB1B, DNAJC9, NUP98, CDC14B, CKS1B, CD36, SLCO4A1, CDCA4, GMPS, CDKN2C, MRPS35, SQSTM1, POLR2B, GPR153, ARL3, XPNPEP1, IDE, FRAT1, ELK3,
SLC12A7, TULP4, PPP1R14B, EFNA4, H1-10, SRD5A1, CCT7, RPS16, MFAP3, SNAP25, ACTR1A, PCDH11X, ZWINT, TULP3, RPL36A, SLC30A3, BAIAP2, ABCG1, SH3BP5, RHBDL2, GRB14, BCL11B, FEN1, TFPI2, ELF4,
UNC5B, EPHB2, XRCC5, PTP4A3, SIGIRR, INSIG1, LHX2, NELL1, LTBP1, AKT1, BAG2, FSCN1, LMO1, TLE3, H2AZ1, EFNA3, SCAMP1, SLC16A3, SCMH1, ELL3, JAG1, HNRNPA3, MEST, LDLR, SLC38A2,
FGD1, GNB1, HOMER2, GPC1, FBXO21, CTSK, TBCC, XPO1, PCDH17, CSE1L, SAMD4A, RANBP1, CHSY1, SNCG, PCDH11Y, ECEL1, UBP1, BCL11A, EMX2, TBX1, PTMA, FADS1, KCNQ2, NUSAP1, CRABP2,
SV2C, WNT7B, CERK, COG8, DDB2, MAPK12, BUB3, OLFM1, GNG3, ATP6V1H, NME2, BARD1, SREBF2, WNT11, KCNJ4, CCND1, CASP7, NR2E1, CHPT1, GALNT14, APLP2, SPRED2, GAD1, PCNA, NAP1L1,
KIF2C, CCNG2, CEBPA, IFNGR2, SLBP, ADCY3, DLX2, MIF, CNTNAP1, ATF4, MCM6, NEFL, USP13, OAZ1, TWSG1, NME2P1, VDAC1, RELA, L1CAM, PSME1, APEX1, TIMELESS, TYMS, HPCAL1, SYNGR1,
DCXR, DOK4, AGRN, SNRPA1, TWIST1, CELSR3, RBX1, RPS25, MSH6, ATP6V0C, PPFIBP2, INA, RPE65, MCM7, SLC6A3, RTN3, NKX2-2, COL5A1, PYCR1, SF3B3, HINT1, ADH5, DAZAP1, ACAT2, TLX1,
IMPDH1, MGAT2, SNTB2, BCOR, SDC1, CSNK1G2, MAP1LC3B2, MAP2K3, SIM2, TLL2, LEF1, NFATC1, DVL1P1, RYK, PNRC2, ARHGDIA, GPX4, CIRBP, MDK, LRP5, TCF7L1, SH3BP2, LRPPRC, ABL1, FZD1,
MMP15, BAZ1A, LMO4, MYLIP, RPA2, LYN, TRAPPC4, MFAP2, ARPC1A, TBX3, EPHB3, NRGN, BDNF, UBE2I, TCP1, PYGO2, CABP1, ZBTB1, UNC119, CBX4, DNMT1, NME1-NME2, EPHB4, ISYNA1, SIX3,
SREBF1, MKNK2, SSR4, CHST7, PHTF2, ASF1A, CDK4, VAV2, ANP32D, DKK2, DPP3, CRYM, NCOR2, CRLF1, ICMT, CACNA2D2, SEMA6A, DGAT1, SLC25A1, MELK, USP3, MCRS1, SVIL, GORASP2, CAMTA1,
USP7, HMGB3, PRDX2, SRPX, GTPBP4, CDH11, GLI2, DDX49, SLC1A5, TGIF2, MAP1LC3B, SHB, COL9A3, STAT6, MRPL49, MERTK, ATP1B3, PRDM2, ANP32B, RYBP, FGF3, PDCD2, CDK2, RBBP7, CDC14C,
HMMR, DNM1L, PLCB3, INPP5A, GTF2IRD1, MBTPS1

Study: PMC6411037
